Phenotype: Enlarged proximal interphalangeal joints
Species: Homo sapiens
Database: Human Phenotype Ontology gene annotations
Identifier: HP:0006185
Synonyms: Enlarged innermost hinge joint
Parent terms: is a Enlarged interphalangeal joints

Genes with this phenotype in their diseases (2):
- KAT6A (lysine acetyltransferase 6A): autosomal dominant intellectual disability-craniofacial anomalies-cardiac defects syndrome (OMIM:616268, 2/5)
- HOXD13 (homeobox D13): syndactyly type 5 (OMIM:186300)
